# sphingolipid binding

Organism: Homo sapiens
Source: miEAA, miRPathDB GO Molecular function mature

microRNAs (2):
- hsa-miR-625-5p
- hsa-miR-6870-5p
